Organism: Homo sapiens
Source: Harmonizome dataset DisGeNET Gene-Disease Associations
Set type: disease
Association: gene-disease associations curated from genetic association studies
Measurement: genetic association by data aggregation from genome-wide association and other genetic association studies

Genes (68):
VEGFA, SAT1, RNASE3, CD86, HLA-DRB1, STAT1, SMAD4, USP9X, IFNG, H2AX, CCL7, PTPN11, TP53, S100A12, CCL2, IFNAR1, IL2, IFNA13, PLA2G1B, ZG16B, ATR, RNF19A, IFNA17, IFNA1, MAPK1,
GOLPH3, R3HCC1L, NCKIPSD, SPINK6, AHI1, CAV2, LGALS3, TMEM11, MCM3, COX8A, TFRC, IVNS1ABP, PML, SMN1, RELA, WNK1, YWHAZ, HHEX, PCNA, ATM, CAV1, COPB2, IFNA2, FOXM1, PLB1,
TYK2, GRAP2, CTLA4, AHSA1, RAF1, TLR9, GORASP1, TSPYL2, AIMP2, PDIK1L, MAPK14, LZTR1, SYT1, FAS, CRK, CD48, POLDIP2, TGFB1

Gene list: Disease Due To Parvoviridae
Link: https://www.disgenet.org/browser/0/1/0/C0276275
